Gene set: abnormality of neutrophils
Species: Homo sapiens
Database: Harmonizome dataset GWASdb SNP-Phenotype Associations
Description: A neutrophil abnormality. (Human Phenotype Ontology, HP_0001874)
Link: http://jjwanglab.org/gwasdb/gwasdb2/gwasdb2/go_trait/HP:0001874
Set type: phenotype
Association: gene-phenotype associations by manual GWAS curation
Measurement: genetic association by data aggregation from genome-wide association and other genetic association studies

Genes (418):
PLCB4, ACKR1, KIDINS220, LOC284294, DSCAM, NEIL2, FGGY, PSD3, TGFA, EGFLAM, PLCL1, SLC24A3, CCND3, VRK1, DPP10, LOC100133207, ANGPT1, FAM184A, GLIS3, UNC5C, PLCL2, ENPP1, TSPAN5, TP53TG1, JAKMIP1,
ABL1, EHD4, RAB7A, RGR, MAD1L1, RELN, ADARB1, NGFR, PTPRD, CROT, FBXO11, MYO10, SEZ6L, TUSC3, NOS1AP, SGMS1, SLC35D4, ARSB, CACNA1I, TEKT5, IGSF10, LRRK2, RPH3A, FGD6, ARHGAP44,
TNFRSF1A, EBF1, DAB2IP, PRTG, LRRC8B, GPC5, SLC13A1, MATN2, SPEF2, ESRRG, PDE4D, SCARA5, ZNF536, ARHGAP18, ADAMTS18, LOC100129620, FTCDNL1, ALPK3, OSBP2, FLNB, ULK3, LRIG1, HS3ST2, WLS, CRYL1,
GAS7, ATP6V1G3, CSMD1, VAV3, DENND1C, ERGIC1, KAZN, ALPL, NCOR2, MACC1, AKNAD1, CHODL, GRM7, ANK3, TOM1, PRKN, CNTNAP2, CNTNAP5, CASC15, MIR100HG, PCSK6, CTNNA2, ADAM23, LHPP, ASTN2,
PLCG2, LDLRAD3, PTBP3, ZNF486, C12orf42, DACH1, SYN3, ARHGEF28, SHLD1, TNS1, BMPER, TMEM131L, RDH10, C13orf42, VEPH1, MAPK4, GPR158, ARMC9, DOK6, TACR3, CCSER1, COL4A2, BEST3, SLIT3, CELF3,
KCNMB2, LARGE1, POLE4, UTP6, SPTLC3, SPAG16, RBMS1, TEX2, ZNF365, TRHDE, TRPV4, RASSF5, ARB2A, SPATA13, TECPR1, CDH4, GAS2, LOC100287651, AGBL4, ACOXL, ME3, TMCO4, ERC1, C9orf153, NLRC4,
PTPRE, THSD4, SLC30A6, TNS3, AGAP1, IKZF1, NAV1, PRKCZ, MSH3, RD3, ATF3, RABGAP1L, TEKTL1, LCP1, ZNF473, ABCA10, RNF220, FOXJ3, INSC, CDH13, SORBS2, ITGAL, PDZD2, SLC8A1, CSMD2,
WWOX, GPX6, SNX7, ESR1, ZNF91, ITGB5, CCDC3, ZDHHC2, ARHGEF10, FHDC1, LOC100128988, ZFP3, XYLT1, SHCBP1, DLG2, SFMBT2, FOXN3, IRAK2, EYS, NCKAP5, LINC01551, BSPRY, TRPV2, OR52E4, LRRC4C,
PCDH15, CDHR2, FSTL5, IQGAP2, CENPO, CLDN10, COL14A1, MB21D2, N4BP1, ANKIB1, TMEM221, ROBO2, NKAIN2, PPP2R2B, KCNH6, CA10, DNMT3A, KHDRBS3, ABCC3, ARHGAP15, PREX2, MICU1, MDN1, ALPK2, THSD7A,
PCDH9, RGS22, EIF4E3, RTN4RL1, CRIM1, BCAS3, AAA1, MCPH1, PCP4, SNRNP70, TMEM132C, THRB, AKAP9, DIAPH3, LRRC66, ASB2, SHISA9, SCAMP2, LOC339166, NRROS, LAMA2, KCNQ5, ARHGEF18, IFI44L, GPX5,
PPAT, NHERF1, VWF, GFRA1, ACTR3, TYR, PRMT8, PLCB1, STXBP5, TNFRSF18, DIRC3, FAM162A, NAV2, ASIC2, MCOLN2, SLC29A1, CPQ, CDCA7L, COX7B2, TACR1, TAF1B, PTPRN2, CHMP2B, TNRC18, BRD2,
DCC, VRK3, RGSL1, C10orf90, TRAPPC8, EPS8L2, PKHD1, DLGAP1, PLEKHD1, EPHA4, SOX2-OT, WDFY4, C9orf72, PREP, NUP93, FGF1, LINC02389, KAT6B, TBC1D22A, ADGRA2, COPZ1, LBP, MAML2, FGD4, DDAH1,
TENM2, CPA6, SGCZ, CTIF, PRUNE2, NAT9, HS6ST3, GRIK2, TMPRSS4, RBFOX3, KCNB2, WNT7A, CSF1R, ABCG1, AKAP6, TRPM8, ZNF582, MYRIP, LOC100128554, NALF1, KYNU, MTPAP, ZNF608, ADCY10, MMP14,
MRPL14, TAF8, ATXN3, GPC6, RASGRP1, STPG4, EOGT, AKAP13, RAMP1, MDH1, TNR, GABRB3, PPP2R2C, GRK5, RDX, LIPC, ANO2, RORC, PDGFC, CBY2, ANKFN1, GNA14, ARID1B, BTRC, CRBN,
NTRK3, HECW1, PHF24, DISC1, HK1, SETX, GFRA2, RFX2, DNAH5, SORCS2, SDK2, PREPL, SAXO1, RPGRIP1, FCAMR, DNAH14, PKN1, GABRA4, CRHR1, FAM219B, MPI, FAM13C, LOC284395, MORN1, SLC39A11,
RIMBP2, SGCB, DENND1A, NRDC, ARHGAP17, PLEKHA8P1, FOXH1, ZFTRAF1, DPYD, USP28, BLK, TRIM21, MCU, PDE1C, NRCAM, PRTFDC1, WNT3, MYOM2, PEBP4, PPFIA2, EFCAB13, TMEM229B, PAFAH1B1, GLRA3, ABCC4,
NCOA4, DNMT3B, C10orf88, PLSCR4, TNNT3, RCVRN, UGT1A1, CPNE8, CNTN5, EGFR, LPCAT1, RORA, KCNJ3, DPEP1, SBF2, RMDN2, POU6F2, ATRN
